GO0007131 reciprocal meiotic recombination
Mus musculus, miEAA, miRWalk GO mature

microRNAs (3):
mmu-miR-301b-3p, mmu-miR-136-5p, mmu-miR-149-5p
